Set: abnormality of coordination
Species: Homo sapiens
Database: Harmonizome dataset HPO Gene-Disease Associations
Link: http://compbio.charite.de/hpoweb/showterm?id=HP:0011443
Set type: phenotype
Association: gene-phenotype associations by mapping disease genes to disease phenotypes
Measurement: association by data aggregation

Genes (504):
AAAS, AARS2, ABCA5, ABCB7, ABCC8, ABCD1, ABHD12, ABHD5, ACO2, ACTA1, ADA2, ADGRG1, ADGRV1, ADSL, AFG3L2, AHI1, AIFM1, ALDH5A1, ALG6, ALS2, AMACR, ANO10, ANOS1, AP1S2, APOB,
APTX, ARL13B, ARL6, ARSA, ASAH1, ASL, ASPNAT, ASS1, ATCAY, ATM, ATN1, ATP10A, ATP1A2, ATP1A3, ATP2B3, ATP7B, ATP8A2, ATPAF2, ATXN1, ATXN10, ATXN2, ATXN3, ATXN7, ATXN8, ATXN8OS,
AUH, B4GALNT1, B9D1, BAZ1B, BBS1, BBS10, BBS12, BBS2, BBS4, BBS5, BBS7, BBS9, BCKDHA, BCKDHB, BCS1L, BEAN1, BMP15, BRAF, BSCL2, BTD, C19orf12, C4A, CA8, CACNA1A, CACNB4,
CAMTA1, CAPN3, CAV1, CC2D2A, CDH23, CDKL5, CEP164, CEP290, CEP41, CHCHD10, CHD7, CIB2, CISD2, CLCN2, CLIP2, CLN5, CLN6, CLN8, CLPP, CLRN1, COA5, COG4, COG5, COL18A1, COQ2,
COQ8A, COX10, COX14, COX15, COX20, COX6B1, CP, CPLANE1, CPS1, CREBBP, CSPP1, CSTB, CTC1, CTDP1, CTSD, CTSF, CUL4B, CYFIP1, CYP27A1, DARS2, DBT, DCX, DHFR, DKC1, DLAT,
DLD, DNAJC19, DNAJC5, DNMT1, DPM1, DUSP6, DYNC1H1, EDNRB, EEF2, ELN, ELOVL4, ELOVL5, ELP1, ERCC2, ERCC3, ERCC4, ERCC6, ERCC8, ERLIN2, ETHE1, EZH2, FA2H, FASTKD2, FBXL4, FEZF1,
FGF14, FGF17, FGF8, FGFR1, FHL1, FIG4, FKRP, FLRT3, FMR1, FOXG1, FOXI1, FOXRED1, FSHR, FTL, FXN, GALT, GAMT, GBA1, GBA2, GBE1, GCH1, GFAP, GJA1, GJB1, GJC2,
GLB1, GLRA1, GLRB, GMPPA, GMPPB, GOSR2, GPHN, GPI, GRM1, GRN, GSS, GTF2I, GTF2IRD1, HARS1, HARS2, HCN1, HDAC8, HEPACAM, HESX1, HEXB, HIC1, HLA-B, HLCS, HS6ST1, HSD17B4,
HTRA1, IFT140, IFT27, IL10, IL12RB2, IL17RD, IL23R, INPP5E, INVS, IQCB1, ITM2B, ITPR1, KCNA1, KCNC3, KCND3, KCNJ10, KCTD7, KIF1A, KIF1C, KIF7, KISS1R, KIT, LARS2, LETM1, LIMK1,
LMBRD1, LMNB1, LRPPRC, LYST, LZTFL1, MAN2B1, MARS2, MBD5, MCOLN1, MECP2, MEFV, MFSD8, MKKS, MKS1, MLC1, MMADHC, MPV17, MPZ, MRE11, MT-ATP8, MT-CO1, MT-CO2, MT-CO3, MT-ND1, MT-ND4,
MT-ND5, MT-ND6, MT-TE, MT-TF, MT-TH, MT-TK, MT-TL1, MT-TP, MT-TQ, MT-TS1, MT-TS2, MT-TW, MTFMT, MTHFR, MTR, MTRFR, MTTP, MVK, MYD88, MYO5A, MYO7A, NDN, NDUFA1, NDUFA10, NDUFA11,
NDUFA12, NDUFA2, NDUFA9, NDUFAF1, NDUFAF2, NDUFAF3, NDUFAF4, NDUFAF5, NDUFAF6, NDUFB3, NDUFB9, NDUFS1, NDUFS2, NDUFS3, NDUFS4, NDUFS6, NDUFS7, NDUFS8, NDUFV1, NDUFV2, NEB, NELFA, NEU1, NF2, NKX2-1,
NME1, NOD2, NOP56, NPC1, NPC2, NPHP1, NPHP3, NPHP4, NR4A2, NR5A1, NSD1, NSD2, NSMF, NTNG1, NUBPL, OCA2, OFD1, OGDH, OPA1, OPA3, OPHN1, OTC, PAFAH1B1, PANK2, PAX6,
PCDH15, PCNA, PDE6D, PDE8B, PDHA1, PDHX, PDP1, PDYN, PDZD7, PET100, PEX1, PEX10, PEX11B, PEX12, PEX13, PEX14, PEX16, PEX19, PEX2, PEX26, PEX3, PEX5, PEX6, PEX7, PGK1,
PGM3, PHYH, PIK3R5, PLA2G6, PLP1, PMM2, PMP22, PNKP, PNP, PNPLA6, POLG, POLR3A, POLR3B, PPP2R2B, PPT1, PRF1, PRICKLE1, PRICKLE2, PRKCG, PRNP, PROK2, PROKR2, PRPS1, PRRT2, PSAP,
PSMC3IP, PTEN, PTPN22, PTS, RAD50, RFC2, RNASET2, RNF168, RNF216, ROGDI, RPGRIP1L, RPIA, RRM2B, RTEL1, SACS, SCARB2, SCN1A, SCN8A, SDCCAG8, SDHA, SDHAF1, SEMA3A, SEMA3E, SETX, SFXN4,
SIL1, SLC16A2, SLC17A5, SLC19A2, SLC19A3, SLC1A3, SLC20A2, SLC25A15, SLC26A4, SLC2A1, SLC39A4, SLC46A1, SLC52A2, SLC52A3, SLC6A19, SLC6A5, SLC6A8, SLC9A6, SMAD4, SMARCB1, SNAI2, SNAP29, SNRPN, SOX10, SPART,
SPG11, SPG7, SPR, SPRY4, SPTBN2, STAT4, STUB1, SUCLA2, SUCLG1, SUMF1, SUOX, SURF1, SYNE1, SYT14, TACO1, TACR3, TAT, TBL2, TBP, TCF4, TCN2, TCTN1, TCTN2, TCTN3, TDP1,
TECPR2, TERC, TERT, TGFB1, TGM6, TH, TINF2, TLR4, TMEM138, TMEM216, TMEM231, TMEM237, TMEM67, TMEM70, TPK1, TPP1, TRAPPC11, TREX1, TRIM32, TSFM, TTBK2, TTC19, TTC8, TTPA, TTR,
TUBA1A, TUBB, TUBB4A, TWNK, UBE3A, UCHL1, UQCRQ, UROC1, USH1C, USH1G, USH2A, VAMP1, VARS2, VHL, VLDLR, VPS13A, VRK1, WDPCP, WDR11, WDR81, WFS1, WHRN, WWOX, XPA, YWHAE,
ZFP90, ZFYVE26, ZNF423, ZNF592
